Disease: myelodysplastic/myeloproliferative neoplasm
Species: Mus musculus
Database: Alliance of Genome Resources disease annotations
Description: A myeloid neoplasm that results in the overproduction of white blood cells.
Identifier: DOID:4972
Synonyms: MDS/MPN; myelodysplastic myeloproliferative cancer; Myelodysplastic-Myeloproliferative Disease; Myelodysplastic-Myeloproliferative Diseases; myelodysplastic syndrome/myeloproliferative neoplasm; myeloproliferative/myelodysplastic syndromes
Parent terms: is a myeloid neoplasm; is a bone marrow disease
Child terms with annotated genes: juvenile myelomonocytic leukemia (10); atypical chronic myeloid leukemia, BCR-ABL1 negative (1); chronic myelomonocytic leukemia (6)
Evidence codes: TAS traceable author statement

Associated genes (1):
- Dido1 (death inducer-obliterator 1): implicated, TAS (Dido1<tm1Cmar>) PMID:16127461

Further genes annotated to more specific terms (17):
Akap12, Arhgap26, Asxl1, Cbl, Cdkn2b, Csf2, Csf3r, Ezh2, Fgfr1, Flt3, Jak3, Kdm6a, Kras, Nf1, Ptpn11, Ptpn6, Tet2
